Organism: Canis lupus familiaris
Source: Gene Ontology annotations
Aspect: biological process
Evidence codes: IEA electronic annotation

Genes annotated directly (1):
- POMC (proopiomelanocortin): involved in, IEA

GO term: positive regulation of oxytocin production
Any process that activates or increases the frequency, rate or extent of production of oxytocin.
Identifier: GO:0140668
Parent terms: is a positive regulation of gene expression; is a regulation of oxytocin production
Regulates: positively regulates oxytocin production
